Gene set: LINC00327
Species: Homo sapiens
Database: Enrichr library lncHUB lncRNA Co-Expression
Set type: genes whose expression correlates most with the named gene across public RNA-seq samples
Resource: https://amp.pharm.mssm.edu/lnchub/

Genes (100):
- AKAP6 (A-kinase anchoring protein 6)
- ALX1 (ALX homeobox 1)
- ANXA5 (annexin A5)
- AP1S2 (adaptor related protein complex 1 subunit sigma 2)
- ATP8B2 (ATPase phospholipid transporting 8B2)
- B3GALT1 (beta-1,3-galactosyltransferase 1)
- BFSP1 (beaded filament structural protein 1)
- C10orf90 (chromosome 10 open reading frame 90)
- C8orf48 (chromosome 8 open reading frame 48)
- CALU (calumenin)
- CCDC50 (coiled-coil domain containing 50)
- CDH19 (cadherin 19)
- CEP295NL (CEP295 N-terminal like)
- CHL1 (cell adhesion molecule L1 like)
- CHST11 (carbohydrate sulfotransferase 11)
- CNIH3 (cornichon family AMPA receptor auxiliary protein 3)
- CNPY4 (canopy FGF signaling regulator 4)
- COL19A1 (collagen type XIX alpha 1 chain)
- CORO2B (coronin 2B)
- CYTH3 (cytohesin 3)
- DISC1 (DISC1 scaffold protein)
- EDNRB (endothelin receptor type B)
- ETV5 (ETS variant transcription factor 5)
- EXTL1 (exostosin like glycosyltransferase 1)
- EXTL2 (exostosin like glycosyltransferase 2)
- EYA1 (EYA transcriptional coactivator and phosphatase 1)
- FAM78B (family with sequence similarity 78 member B)
- FARP2 (FERM, ARH/RhoGEF and pleckstrin domain protein 2)
- FKBP7 (FKBP prolyl isomerase 7)
- FMN1 (formin 1)
- FNTB (farnesyltransferase, CAAX box, subunit beta)
- FOXD3 (forkhead box D3)
- GAL3ST4 (galactose-3-O-sulfotransferase 4)
- GNG2 (G protein subunit gamma 2)
- GNG7 (G protein subunit gamma 7)
- HMCN1 (hemicentin 1)
- HOXD13 (homeobox D13)
- HPS4 (HPS4 biogenesis of lysosomal organelles complex 3 subunit 2)
- IFT81 (intraflagellar transport 81)
- IGSF11 (immunoglobulin superfamily member 11)
- INPP5F (inositol polyphosphate-5-phosphatase F)
- ITIH6 (inter-alpha-trypsin inhibitor heavy chain family member 6)
- KCTD15 (potassium channel tetramerization domain containing 15)
- LAMA4 (laminin subunit alpha 4)
- LIX1L (limb and CNS expressed 1 like)
- LOXL3 (lysyl oxidase like 3)
- LOXL4 (lysyl oxidase like 4)
- LZTS1 (leucine zipper tumor suppressor 1)
- MAGEC1 (MAGE family member C1)
- MAGEC2 (MAGE family member C2)
- MCAM (melanoma cell adhesion molecule)
- MIA (MIA SH3 domain containing)
- MIA-RAB4B (MIA-RAB4B readthrough (NMD candidate))
- MITF (melanocyte inducing transcription factor)
- MOK (MOK protein kinase)
- MYEF2 (myelin expression factor 2)
- MYO5A (myosin VA)
- NEK9 (NIMA related kinase 9)
- NES (nestin)
- NRP2 (neuropilin 2)
- OPN1SW (opsin 1, short wave sensitive)
- PIP4P2 (phosphatidylinositol-4,5-bisphosphate 4-phosphatase 2)
- PKNOX2 (PBX/knotted 1 homeobox 2)
- PLOD3 (procollagen-lysine,2-oxoglutarate 5-dioxygenase 3)
- PRAME (PRAME nuclear receptor transcriptional regulator)
- RASA3 (RAS p21 protein activator 3)
- RHOJ (ras homolog family member J)
- RLBP1 (retinaldehyde binding protein 1)
- RNF144A (ring finger protein 144A)
- RNF157 (ring finger protein 157)
- RNF175 (ring finger protein 175)
- S100B (S100 calcium binding protein B)
- SACS (sacsin molecular chaperone)
- SCFD2 (sec1 family domain containing 2)
- SDC3 (syndecan 3)
- SDCBP (syndecan binding protein)
- SELENON (selenoprotein N)
- SERPINE2 (serpin family E member 2)
- SGCD (sarcoglycan delta)
- SH3TC2 (SH3 domain and tetratricopeptide repeats 2)
- SHC4 (SHC adaptor protein 4)
- SLC24A5 (solute carrier family 24 member 5)
- SLC35B4 (solute carrier family 35 member B4)
- SNCA (synuclein alpha)
- SOX10 (SRY-box transcription factor 10)
- SOX5 (SRY-box transcription factor 5)
- SPRY2 (sprouty RTK signaling antagonist 2)
- SPRY4 (sprouty RTK signaling antagonist 4)
- SRGAP2 (SLIT-ROBO Rho GTPase activating protein 2)
- SRPX (sushi repeat containing protein X-linked)
- ST3GAL6 (ST3 beta-galactoside alpha-2,3-sialyltransferase 6)
- STEAP1B (STEAP family member 1B)
- TMEM229B (transmembrane protein 229B)
- TNFRSF19 (TNF receptor superfamily member 19)
- TRIB2 (tribbles pseudokinase 2)
- TRIM51 (tripartite motif-containing 51)
- TTL (tubulin tyrosine ligase)
- TYR (tyrosinase)
- ZC3H13 (zinc finger CCCH-type containing 13)
- ZNF280A (zinc finger protein 280A)
